IgG immunoglobulin transcytosis in epithelial cells mediated by FcRn immunoglobulin receptor (GO:0002416)
Homo sapiens, miEAA, GO Annotations indirect mature

microRNAs (1):
- hsa-miR-335-5p
